ZNF646 (zinc finger protein 646)
Homo sapiens, ChEA3 tissue library, brain

Content: genes co-expressed with the factor in samples of this tissue

Co-expressed genes (300):
EEF2, FSCN1, TRIM28, DCAF15, FADS2, FASN, MAZ, KHSRP, HNRNPL, LMNB2, SEPTIN9, EIF4A1, RALY, PLXNA1, DBN1, GANAB, AGRN, U2AF2, PTPRS, PRRC2A, SCRIB, PLCG1, UPF1, NOTCH1, ATXN2L,
MCL1, EFNA2, GALNT2, TSSK5P, LLGL1, CARM1, VCP, PRKCSH, KDM5C, BAG6, EIF4G1, HNRNPUL1, ILF3, AL034550.1, SF3A2, AKT1, MTA2, SKOR1, MARCKSL1, TTYH3, CNOT12, STRN4, TMEM132A, CELSR3, BAHCC1,
PLXNB2, RAVER1, PSMD3, NDST1, TMEM259, DDR1, NES, PCBP4, CHD4, SRRM2, INTS1, MAPKAPK2, GNB2, MAST2, LDB1, TNRC18, HDGF, CDH24, DCHS1, PHB2, YBX1, ABL1, PKN1, RARA, SMARCA4,
RCOR2, P4HB, RP5-874C20.8, FLNA, PDIA4, DOT1L, SLC34A3, GNAI2, SEC61A1, CALR, H1-10, ACTN4, LSS, PTBP1, BLTP2, PRMT1, KIF26A, PBX2, UBTF, PPP1R18, CFL1, BRD2, CELSR2, SZRD1, GOLGA2P7,
NDOR1, CACNA1H, POLR2A, VARS1, CACNG4, TUBB2B, FAM171A2, SREBF2, SBF1, DAPK3, MGAT4B, HDLBP, LMNB1, PCNX3, AKAP8L, DLST, SPPL2B, CSNK1E, TRAF4, KDM6B, UBA1, NOP9, ERF, GTF3C1, PLPPR3,
NUMA1, HNRNPK, WDR82, SBNO2, RIC8A, USP5, SLC4A2, APC2, HSF1, HCFC1, MLLT1, ZFTA, TUBB3, B4GALNT4, CSNK1D, SBK1, CCAR2, FBXL19, SRSF1, PHC2, ADAMTS7, RAI1, AP3D1, WIZ, SURF4,
INPPL1, SH3GL1, IGF2R, FBRS, ZMIZ1, CITED2, MOGS, DPYSL5, RNF40, TRAF7, MEX3A, CD276, IGFBP2, GPSM1, PTPRF, ARHGDIA, CIC, DPYSL4, MAGED4, REPIN1, CDC42BPB, PLEC, CIZ1, TMED9, SF1,
MVD, TBC1D16, LRP5, USP19, PFN1, YKT6, KMT2B, TRRAP, WDR6, TCF3, LAMP1, ANO8, PPP6R1, SMARCD1, CHTF8, RNF44, HMGA1, GPC1, PPP1R14B, ANAPC2, ATP13A1, PPAN-P2RY11, EWSR1, CPSF1, GNB1,
RAD23B, RGMA, RALGDS, LONP1, DAG1, ZNF512B, APH1A, MEGF6, TRIO, NOTCH3, HCN4, GPC2, RAPGEF1, CANT1, SLC52A2, RABL6, HNRNPUL2-BSCL2, SELENON, KMT2D, BCAR1, PRRC2B, NACC1, LPCAT1, MBD3, ZNF865,
KDM4B, SND1, WASH5P, BCL9L, LRCH4, XPO6, SDF4, FLII, LAMA5, PODXL2, CDC34, EXTL3, RP11-262H14.5, DPYSL3, GJD3, GPR107, CD151, PRR12, EIF5A, SMG5, ZNF219, NLGN2, SLC75A1, ISY1-RAB43, SH3PXD2B,
RCC2, RAB5C, CNTFR, FLNC, TAOK2, CELF3, GATAD2A, LTBP4, LASP1, SCAF1, PTMS, ARVCF, PPDPF, SLC39A7, RHOT2, NBEAL2, MIDN, EIF3B, CHD3, CIRBP, MED25, WDR86, SF3A1, MEGF8, SYMPK,
AC138035.3, LZTS2, GTPBP1, SCAP, ARHGAP35, MYO9B, FUS, PDIA3, LRRC59, ZZEF1, PYGO2, SEMA6C, NIBAN2, NEURL4, CDK16, PTK7, NFE2L1, KDELR1, ACIN1, CDC37, MICAL1, PRPF19, SLC38A10, ARHGEF2, GAA
